Organism: Homo sapiens
Source: Harmonizome dataset GO Cellular Component Annotations 2015
Set type: cellular component

Genes (4):
CASK HLCS NARF SUV39H1

Set: nuclear lamina
The fibrous, electron-dense layer lying on the nucleoplasmic side of the inner membrane of a cell nucleus, composed of lamin filaments. The polypeptides of the lamina are thought to be concerned in the dissolution of the nuclear envelope and its re-formation during mitosis. The lamina is composed of lamin A and lamin C filaments cross-linked into an orthogonal lattice, which is attached via lamin B to the inner nuclear membrane through interactions with a lamin B receptor, an IFAP, in the membrane. (Gene Ontology, GO_0005652)
Link: http://amigo.geneontology.org/amigo/term/GO:0005652
